# regulation of cell differentiation (GO:0045595)

Organism: Drosophila melanogaster
Source: FlyEnrichr library GO Biological Process GeneRIF Predicted zscore
Set type: genes predicted for the term from their co-expression with genes already linked to it

Genes (101):
18w, ab, Act5C, ara, B-H1, bou, bowl, brk, Cad96Ca, Cad99C, CBP, Cep135, ci, crb, CtBP, dally, Dcp-1, Delta, Dlish, Dll, dlp, Doc1, Doc2, Doc3, drl,
ds, E(spl)m7-HLH, E(spl)m8-HLH, ec, ed, Egfr, emc, en, Eogt, esn, exd, eyg, Fas3, fj, ft, fw, fz, fz2, gbb, Gli, grh, grn, gukh, hbs, heph,
hh, hid, hth, ihog, Inx2, Inx3, jing, kkv, knk, Lac, Lrt, mav, mid, mirr, mth, N, nkd, noc, Nrg, Nrx-IV, nub, ogre, pk, pon, Psi,
psq, ptc, pzg, rn, robo2, rols, rump, salm, sano, sas, sdk, Ser, shf, shg, sinu, tara, tkv, tld, Toll-7, Tollo, trn, uif, vari, wg, Wnt5,
zip
